Gene list: response to UV-A
Species: Homo sapiens
Database: Harmonizome dataset GO Biological Process Annotations 2023
Description: Any process that results in a change in state or activity of a cell or an organism (in terms of movement, secretion, enzyme production, gene expression, etc.) as a result of a UV-A radiation stimulus. UV-A radiation (UV-A light) spans the wavelengths 400 to 500 nm. (Gene Ontology, GO_0070141)
Link: http://amigo.geneontology.org/amigo/term/GO_0070141
Set type: biological process
Association: gene-biological process associations from curated gene annotations
Measurement: association by literature curation

Genes (14):
- AKT1 (AKT serine/threonine kinase 1)
- CCND1 (cyclin D1)
- EGFR (epidermal growth factor receptor)
- GDF1 (growth differentiation factor 1)
- MME (membrane metalloendopeptidase)
- MMP1 (matrix metallopeptidase 1)
- MMP2 (matrix metallopeptidase 2)
- MMP3 (matrix metallopeptidase 3)
- MMP9 (matrix metallopeptidase 9)
- OPN1SW (opsin 1, short wave sensitive)
- OPN3 (opsin 3)
- OPN5 (opsin 5)
- PPID (peptidylprolyl isomerase D)
- TIMP1 (TIMP metallopeptidase inhibitor 1)
